positive regulation of dense core granule exocytosis (GO:1905415)
Mus musculus, miEAA, GO Annotations indirect mature

microRNAs (3):
- mmu-miR-223-3p
- mmu-miR-34b-5p
- mmu-miR-758-3p
